Organism: Homo sapiens
Source: Rat Genome Database disease ontology annotations
Evidence codes: EXP inferred from experiment; IAGP association of genotype and phenotype

Genes annotated directly (1):
- ARX (aristaless related homeobox): EXP from CTD; IAGP from ClinVar; IAGP from OMIM; 6 more

Disease: X-linked lissencephaly 2
A lissencephaly characterized by structural brain anomalies, early-onset intractable seizures, severe psychomotor retardation, and ambiguous genitalia that has material basis in mutation in ARX on chromosome Xp21.3.
Identifier: DOID:0112238
Synonyms: hydranencephaly and abnormal genitalia; hydranencephaly with abnormal genitalia; LISX2; XLAG; XLAG (X-linked lissencephaly with abnormal genitalia) syndrome; X-linked lissencephaly-corpus callosum agenesis-genital anomalies syndrome
Parent terms: is a lissencephaly; is a X-linked monogenic disease; is a Urogenital Abnormalities
